Organism: Canis lupus familiaris
Source: Gene Ontology annotations
Aspect: biological process
Evidence codes: IEA electronic annotation

Genes annotated directly (2):
- MICAL1 (microtubule associated monooxygenase, calponin and LIM domain containing 1): involved in, IEA
- STXBP1 (syntaxin binding protein 1): involved in, IEA

Further genes annotated to more specific terms (62):
NLGN1 SCAMP5 CACNA1I FBXO45 LAMP1 RAP1A ITGAM FERRY3 LRRK2 ZP3 DOC2A DVL1 RAB27A PLA2G3 SYT10 PREPL SPHK2 CD177 SYT4 SYK DTNBP1 SV2C FGR SLC4A8 GPR151
PDPK1 LOC489080 SYN1 RIMS2 RIMS3 ADORA3 FES F2RL1 CASK RAB3A RPH3AL SPI1 SNX4 SYT11 SYT2 CBARP PRKCG SYT13 PRKCB RAC2 STX4 SYT8 SV2B SYT3 CSPG5
RIMS1 SYT7 RPH3A A0A8I3NAH0 SNAPIN RAB5A FBXL20 STXBP3 RIMS4 CCR2 SYT6 DOC2B

GO term: regulation of regulated secretory pathway
Any process that modulates the frequency, rate or extent of regulated secretory pathway.
Identifier: GO:1903305
Parent terms: is a regulation of exocytosis
Regulates: regulates regulated exocytosis
Child terms with annotated genes: regulation of calcium ion-dependent exocytosis (21); regulation of leukocyte degranulation (17); negative regulation of regulated secretory pathway (5); positive regulation of regulated secretory pathway (19); regulation of synaptic vesicle exocytosis (27)
